# flap endonuclease activity

Organism: Rattus norvegicus
Source: Gene Ontology annotations
Aspect: molecular function
Evidence codes: IEA electronic annotation; ISO sequence orthology

Catalysis of the cleavage of a flap structure in DNA, but not other DNA structures; processes the ends of Okazaki fragments in lagging strand DNA synthesis.

Genes annotated directly (2):
- Fen1 (flap structure-specific endonuclease 1): enables, IEA; ISO
- Exo1 (exonuclease 1): enables, IEA; ISO

Further genes annotated to more specific terms (7):
- Slc25a16 (solute carrier family 25 member 16)
- Slx1b (SLX1 homolog B, structure-specific endonuclease subunit)
- Dna2 (DNA replication helicase/nuclease 2)
- Mgme1 (mitochondrial genome maintenance exonuclease 1)
- Mus81 (MUS81 structure-specific endonuclease subunit)
- Gen1 (GEN1 structure-specific endonuclease)
- Fan1 (FANCD2 and FANCI associated nuclease 1)

Identifier: GO:0048256
Parent terms: is a DNA endonuclease activity; is a hydrolase activity, acting on ester bonds
Child terms with annotated genes: 5'-flap endonuclease activity (8); 3'-flap endonuclease activity (1)
